6-phosphofructo-2-kinase activity
Macaca mulatta, Gene Ontology annotations

Catalysis of the reaction: beta-D-fructose 6-phosphate + ATP = beta-D-fructose 2,6-bisphosphate + ADP + 2 H+.

Identifier: GO:0003873
Parent terms: is a phosphofructokinase activity
Aspect: molecular function
Evidence codes: IBA biological aspect of ancestor; IEA electronic annotation

Genes annotated directly (4):
- PFKFB1 (6-phosphofructo-2-kinase/fructose-2,6-biphosphatase 1): enables, IBA; IEA
- PFKFB2 (6-phosphofructo-2-kinase/fructose-2,6-biphosphatase 2): enables, IEA; IBA
- PFKFB3 (6-phosphofructo-2-kinase/fructose-2,6-biphosphatase 3): enables, IEA; IBA
- PFKFB4 (6-phosphofructo-2-kinase/fructose-2,6-biphosphatase 4): enables, IEA; IBA
